combined oxidative phosphorylation deficiency 18
Rattus norvegicus, Alliance of Genome Resources disease annotations

A combined oxidative phosphorylation deficiency characterized by intrauterine growth retardation, hypotonia, visual impairment, speech delay, and lactic acidosis that has material basis in homozygous or compound heterozygous mutation in the SFXN4 gene on chromosome 10q26.11.

Identifier: DOID:0111484
Synonyms: COXPD18; growth and developmental delay-hypotonia-vision impairment-lactic acidosis syndrome; SFXN4-RELATED CONDITION
Parent terms: is a autosomal recessive disease; is a combined oxidative phosphorylation deficiency
Evidence codes: IEA electronic annotation

Associated genes (1):
- Sfxn4 (sideroflexin 4): implicated via orthology, IEA based on SFXN4 (Hsa)
